Organism: Homo sapiens
Source: Harmonizome dataset GAD Gene-Disease Associations
Set type: disease
Association: gene-disease associations curated from genetic association studies
Measurement: genetic association by data aggregation from genome-wide association and other genetic association studies

Genes (148):
ABCB11, ABI3BP, ACACB, ACER2, ACP1, ADGRL2, ANKRD53, ANO2, APOLD1, ARHGAP42, ASTN2, ATP10A, ATRNL1, BCL2, CBFA2T3, CCDC33, CCDC88A, CDH20, CLIP4, CNTN4, COBL, COL19A1, CREG2, CTIF, CTNNA2,
CXCL16, CYRIB, DLG2, DNAJB7, DSG2, DTD1, EDIL3, ERC2, ERG, FAM20A, FGD3, G6PC2, GABRB3, GALNTL6, GCK, GPC5, GPM6A, GRIN2B, HPS4, HS2ST1, HTR7, IKZF2, IL1RAPL1, INS, ITPK1,
ITPR3, KCNH5, KCNJ11, KCNJ15, KCNJ6, KCNMA1, KCTD19, KDM3A, KIF16B, LARGE1, LILRB4, LRRC36, MAGI3, MAN1A1, MAN2A1, MAP3K2, MARCHF1, MCF2, MED11, MICU3, MIDN, MITF, MOB3A, MRPS18A, MTNR1B,
NAALADL2, NCKAP5, NCSTN, NETO1, NRG3, NTM, NUCKS1, ODF1, OSBPL3, PALLD, PANX1, PDE11A, PDE1C, PDE6C, PDE8A, PDZD2, PGPEP1L, PHACTR2, PLEKHA2, PLEKHG4, PLIN3, PRLR, PTPRG, PYHIN1, RGS7,
RIMS2, RNF149, RNF8, RPP30, RYR3, SACK1H, SAMD3, SAP30L, SDK2, SEMA5A, SFPQ, SH3BGR, SIRAL2, SLC13A1, SLC24A3, SLC6A4, SLC6A6, SLC9A9, SNTB1, SNX10, SRGAP1, SRGAP3, SSU72, SV2B, SYN3,
TAFA1, TAFA4, TBC1D15, TENM2, TENM4, TFIP11, TMEM100, TMEM108, TMEM132D, TNFRSF21, TSPAN18, TTC23L, TTLL11, TXNRD1, UNC13C, UNC5C, USH2A, USP45, VKORC1L1, WDFY4, XPNPEP3, ZBTB16, ZNF286B

Set: glucose
An aldohexose used as a source of energy and metabolic intermediate. (Chemical Entities of Biological Interest Ontology, CHEBI_17234)
